Organism: Rattus norvegicus
Source: Gene Ontology annotations
Aspect: cellular component
Evidence codes: IBA biological aspect of ancestor; IEA electronic annotation; ISO sequence orthology; ISS sequence or structural similarity

Genes annotated directly (7):
- Trappc6b (trafficking protein particle complex subunit 6B): part of, IBA
- Trappc4 (trafficking protein particle complex subunit 4): part of, IEA; ISS; IBA; ISO
- Trappc3l (trafficking protein particle complex subunit 3L): part of, IEA; IBA; ISO
- Trappc2 (trafficking protein particle complex subunit 2): part of, ISO
- Trappc12 (trafficking protein particle complex subunit 12): part of, IBA; IEA; ISO
- Trappc3 (trafficking protein particle complex subunit 3): part of, IEA; IBA; ISO
- Trappc11 (trafficking protein particle complex subunit 11): part of, ISO

Genes annotated directly: part of, IEA; ISO (6):
- Trappc8 (trafficking protein particle complex subunit 8)
- Trappc2l (trafficking protein particle complex subunit 2L)
- Trappc1 (trafficking protein particle complex subunit 1)
- Trappc9 (trafficking protein particle complex subunit 9)
- Trappc5 (trafficking protein particle complex subunit 5)
- Trappc10 (trafficking protein particle complex subunit 10)

Further genes annotated to more specific terms (3):
Trappc13 Trappc14 Trappc2b

GO term: TRAPP complex
A large complex that acts as a tethering factor involved in transporting vesicles from the ER through the Golgi to the plasma membrane. A TRAPP (transport protein particle) complex has a core set of proteins which are joined by specific subunits depending on the cellular component where a given TRAPP complex is active.
Identifier: GO:0030008
Synonyms: transport protein particle; transport protein particle complex
Parent terms: is a vesicle tethering complex; is a intracellular protein-containing complex
Child terms with annotated genes: TRAPPII protein complex (6); TRAPPIII protein complex (3)
